Organism: Homo sapiens
Source: Probes & Drugs

Targets (4):
- RECQL (RecQ like helicase): biochemical pActivity 6.15
- PARP2 (poly(ADP-ribose) polymerase 2): biochemical pActivity 5.74
- FBXO3 (F-box protein 3): biochemical pActivity 4.95
- PARP1 (poly(ADP-ribose) polymerase 1): biochemical pActivity 6.0

Compound: PD120846
